Beare-Stevenson cutis gyrata syndrome
Homo sapiens, DISEASES (Jensen lab), knowledge channel; confidence from 1 to 5

A syndrome that is characterized by cutis gyrata, acanthosis nigricans and craniosynostosis, has material basis in heterozygous mutation in the FGFR2 gene on chromosome 10q26.

Identifier: DOID:0050660
Synonyms: Beare-Stevenson syndrome; BSTVS; cutis gyrata syndrome of Beare and Stevenson; cutis gyrata syndrome of Beare-Stevenson
Parent terms: is a autosomal dominant disease; is a syndrome; is a craniosynostosis; is a scalp dermatosis; is a acanthosis nigricans; is a Skin Abnormalities

Genes annotated directly (1):
- FGFR2 (fibroblast growth factor receptor 2): confidence 5, MedlinePlus
